# Trachea-ionocyte

Organism: Homo sapiens
Source: Enrichr library Tabula Sapiens
Set type: marker genes of a cell type
Resource: https://tabula-sapiens-portal.ds.czbiohub.org/

Genes (101):
- ACTG1 (actin gamma 1)
- APLP2 (amyloid beta precursor like protein 2)
- ATP1B1 (ATPase Na+/K+ transporting subunit beta 1)
- ATP5F1E (ATP synthase F1 subunit epsilon)
- ATP5ME (ATP synthase membrane subunit e)
- ATP6V0B (ATPase H+ transporting V0 subunit b)
- B2M (beta-2-microglobulin)
- CALM1 (calmodulin 1)
- CALM2 (calmodulin 2)
- CD24 (CD24 molecule)
- CD63 (CD63 molecule)
- CD9 (CD9 molecule)
- CEL (carboxyl ester lipase)
- CHCHD2 (coiled-coil-helix-coiled-coil-helix domain containing 2)
- COX5B (cytochrome c oxidase subunit 5B)
- COX6C (cytochrome c oxidase subunit 6C)
- COX7A2 (cytochrome c oxidase subunit 7A2)
- COX7B (cytochrome c oxidase subunit 7B)
- COX7C (cytochrome c oxidase subunit 7C)
- COXFA4 (cytochrome c oxidase associated subunit FA4)
- CSTB (cystatin B)
- DSTN (destrin, actin depolymerizing factor)
- EEF1A1 (eukaryotic translation elongation factor 1 alpha 1)
- EIF1 (eukaryotic translation initiation factor 1)
- FOS (Fos proto-oncogene, AP-1 transcription factor subunit)
- FTH1 (ferritin heavy chain 1)
- FTL (ferritin light chain)
- GAPDH (glyceraldehyde-3-phosphate dehydrogenase)
- GNAS (GNAS complex locus)
- GOLM1 (golgi membrane protein 1)
- H3-3A (H3.3 histone A)
- H3-3B (H3.3 histone B)
- HLA-A (major histocompatibility complex, class I, A)
- HLA-B (major histocompatibility complex, class I, B)
- HLA-C (major histocompatibility complex, class I, C)
- HSP90AA1 (heat shock protein 90 alpha family class A member 1)
- IFI27 (interferon alpha inducible protein 27)
- JUN (Jun proto-oncogene, AP-1 transcription factor subunit)
- JUND (JunD proto-oncogene, AP-1 transcription factor subunit)
- KLF6 (KLF transcription factor 6)
- KRT18 (keratin 18)
- KRT7 (keratin 7)
- KRT8 (keratin 8)
- LDHB (lactate dehydrogenase B)
- LGALS3 (galectin 3)
- MGST1 (microsomal glutathione S-transferase 1)
- MT-ATP6 (mitochondrially encoded ATP synthase 6)
- MT-CO1 (mitochondrially encoded cytochrome c oxidase I)
- MT-CO2 (mitochondrially encoded cytochrome c oxidase II)
- MT-CO3 (mitochondrially encoded cytochrome c oxidase III)
- MT-CYB (mitochondrially encoded cytochrome b)
- MT-ND1 (mitochondrially encoded NADH dehydrogenase 1)
- MT-ND2 (mitochondrially encoded NADH dehydrogenase 2)
- MT-ND3 (mitochondrially encoded NADH dehydrogenase 3)
- MT-ND4 (mitochondrially encoded NADH dehydrogenase 4)
- MT-ND5 (mitochondrially encoded NADH dehydrogenase 5)
- MYL6 (myosin light chain 6)
- PPDPF (pancreatic progenitor cell differentiation and proliferation factor)
- PPIA (peptidylprolyl isomerase A)
- PTMA (prothymosin alpha)
- RARRES2 (retinoic acid receptor responder 2)
- RPL11 (ribosomal protein L11)
- RPL12 (ribosomal protein L12)
- RPL15 (ribosomal protein L15)
- RPL19 (ribosomal protein L19)
- RPL21 (ribosomal protein L21)
- RPL26 (ribosomal protein L26)
- RPL28 (ribosomal protein L28)
- RPL3 (ribosomal protein L3)
- RPL30 (ribosomal protein L30)
- RPL32 (ribosomal protein L32)
- RPL34 (ribosomal protein L34)
- RPL35A (ribosomal protein L35a)
- RPL36 (ribosomal protein L36)
- RPL37A (ribosomal protein L37a)
- RPL41 (ribosomal protein L41)
- RPL6 (ribosomal protein L6)
- RPL7A (ribosomal protein L7a)
- RPL8 (ribosomal protein L8)
- RPLP1 (ribosomal protein lateral stalk subunit P1)
- RPS14 (ribosomal protein S14)
- RPS15A (ribosomal protein S15a)
- RPS2 (ribosomal protein S2)
- RPS23 (ribosomal protein S23)
- RPS24 (ribosomal protein S24)
- RPS27 (ribosomal protein S27)
- RPS27A (ribosomal protein S27a)
- RPS28 (ribosomal protein S28)
- RPS3A (ribosomal protein S3A)
- RPS4X (ribosomal protein S4 X-linked)
- RPS6 (ribosomal protein S6)
- S100A6 (S100 calcium binding protein A6)
- SCD (stearoyl-CoA desaturase)
- SCNN1B (sodium channel epithelial 1 subunit beta)
- SERF2 (small EDRK-rich factor 2)
- SRP14 (signal recognition particle 14)
- TFF3 (trefoil factor 3)
- TMSB10 (thymosin beta 10)
- TMSB4X (thymosin beta 4 X-linked)
- TPT1 (tumor protein, translationally-controlled 1)
- UQCRB (ubiquinol-cytochrome c reductase binding protein)
